# alpha-TOXICAROL (dl)

Organism: Homo sapiens
Source: Probes & Drugs

Targets (7):
- ALDH1A1 (aldehyde dehydrogenase 1 family member A1): biochemical pActivity 4.55
- CYP3A4 (cytochrome P450 family 3 subfamily A member 4): biochemical pActivity 4.8
- FTL (ferritin light chain): biochemical pActivity 5.0
- KDM4E (lysine demethylase 4E): biochemical pActivity 4.6
- MAPK1 (mitogen-activated protein kinase 1): biochemical pActivity 5.05
- MAPT (microtubule associated protein tau): biochemical pActivity 4.93
- RORC (RAR related orphan receptor C): biochemical pActivity 5.62
